GO term: negative regulation of synapse organization
Species: Rattus norvegicus
Database: Gene Ontology annotations
Description: Any process that stops, prevents or reduces the frequency, rate or extent of synapse organization.
Identifier: GO:1905809
Synonyms: down regulation of synapse development; down regulation of synapse organisation; down regulation of synapse organization; down-regulation of synapse development; down-regulation of synapse organisation; down-regulation of synapse organization
Parent terms: is a regulation of synapse organization; is a negative regulation of cellular component organization
Regulates: negatively regulates synapse organization
Child terms with annotated genes: negative regulation of synapse assembly (15); negative regulation of postsynaptic membrane organization (1); negative regulation of neuromuscular junction development (2); negative regulation of synapse maturation (3)
Aspect: biological process
Evidence codes: IGI genetic interaction; ISO sequence orthology

Genes annotated directly (2):
- Mdga2 (MAM domain containing glycosylphosphatidylinositol anchor 2): involved in, ISO
- Pgrmc1 (progesterone receptor membrane component 1): involved in, IGI with ComplexPortal:CPX-1134 (occurs in hippocampal formation; occurs in cerebral cortex) PMID:25390368

Further genes annotated to more specific terms (20):
Apoe, App, Arhgef15, Cbln1, Clstn3, Dkk1, Epha7, Gsk3b, Mdga1, Negr1, Neurod2, Nfatc4, Ptk2, Ptn, Ptpn13, Rhoa, Robo1, Slit1, Tlr2, Wnt5a
